Organism: Candidozyma auris
Source: Gene Ontology annotations
Aspect: cellular component
Evidence codes: IEA electronic annotation

Genes annotated directly (2):
- B9J08_005009: part of, IEA
- B9J08_001800: part of, IEA

GO term: Dsc E3 ubiquitin ligase complex
An E3 ubiquitin ligase complex localized to the ER and Golgi membrane. In fission yeast comprises Dsc1, 2, 3 and 4. Involved in the processes of fission yeast sre1 (human SREBP) transcriptional activator proteolytic cleavage, the multivesicular body (MVB) pathway, and a post-endoplasmic reticulum pathway for protein catabolism.
Identifier: GO:0044695
Parent terms: is a ubiquitin ligase complex; is a membrane protein complex; part of organelle membrane
